GO term: nucleotide biosynthetic process
Species: Arabidopsis thaliana
Database: Gene Ontology annotations
Description: The chemical reactions and pathways resulting in the formation of nucleotides, any nucleoside that is esterified with (ortho)phosphate or an oligophosphate at any hydroxyl group on the glycose moiety; may be mono-, di- or triphosphate; this definition includes cyclic-nucleotides (nucleoside cyclic phosphates).
Identifier: GO:0009165
Synonyms: nucleotide anabolism; nucleotide biosynthesis; nucleotide formation; nucleotide synthesis
Parent terms: is a nucleotide metabolic process; is a nucleoside phosphate biosynthetic process
Child terms with annotated genes: purine nucleotide biosynthetic process (95); pyrimidine nucleotide biosynthetic process (35); cyclic nucleotide biosynthetic process (6); ribonucleotide biosynthetic process (100); 2'-deoxyribonucleotide biosynthetic process (8); diadenosine polyphosphate biosynthetic process (2); pyridine nucleotide biosynthetic process (12); nucleotide salvage (21); flavin adenine dinucleotide biosynthetic process (3)
Aspect: biological process
Evidence codes: IEA electronic annotation

Genes annotated directly: involved in, IEA (6):
- AT2G42910 (Phosphoribosyltransferase family protein)
- NMNAT (nicotinate/nicotinamide mononucleotide adenyltransferase)
- PRS3 (phosphoribosyl pyrophosphate (PRPP) synthase 3)
- AT2G44530 (Phosphoribosyltransferase family protein)
- AT2G35390 (Phosphoribosyltransferase family protein)
- PRS2 (phosphoribosyl pyrophosphate (PRPP) synthase 2)

Further genes annotated to more specific terms (127):
- PUR2 (Glycinamide ribonucleotide (GAR) synthetase)
- CARA (carbamoyl phosphate synthetase A)
- THY-2 (thymidylate synthase 2)
- atpB (ATP synthase CF1 beta subunit)
- AT2G05140 (phosphoribosylaminoimidazole carboxylase family protein / AIR carboxylase family protein)
- HGPT (Hypoxanthine-guanine phosphoribosyltransferase)
- AT2G34890 (CTP synthase family protein)
- ATPD (F-type H+-transporting ATPase subunit delta)
- AtMg00040
- PYR4 (pyrimidin 4)
- ATPC2 (ATPase, F1 complex, gamma subunit protein)
- NDPK3 (nucleoside diphosphate kinase 3)
- UKL5 (uridine kinase-like 5)
- AT4G23895 (Pleckstrin homology (PH) domain-containing protein)
- AGK2 (guanylate kinase)
- AT5G47435 (formyltetrahydrofolate deformylase)
- atpI (ATP synthase CF0 A subunit)
- AT1G16350 (Aldolase-type TIM barrel family protein)
- ASE3 (GLN phosphoribosyl pyrophosphate amidotransferase 3)
- VHA-A2 (vacuolar proton ATPase A2)
- RSH3
- AT1G70570 (anthranilate phosphoribosyltransferase)
- ADSS (adenylosuccinate synthase)
- AT3G10030 (aspartate/glutamate/uridylate kinase family protein)
- NADK1 (NAD kinase 1)
- FMN/FHY (riboflavin kinase/FMN hydrolase)
- AT5G08340 (Nucleotidylyl transferase superfamily protein)
- AT2G21550 (Bifunctional dihydrofolate reductase/thymidylate synthase)
- AT4G20320 (CTP synthase family protein)
- THY-1 (thymidylate synthase 1)
- AT1G30820 (CTP synthase family protein)
- ADK2 (adenosine kinase 2)
- atp6-2
- AT1G31220 (Formyl transferase)
- APT3 (adenine phosphoribosyl transferase 3)
- ATP5 (delta subunit of Mt ATP synthase)
- PUR7 (purin 7)
- AT4G02120 (CTP synthase family protein)
- QS (quinolinate synthase)
- NIC1 (nicotinamidase 1)
- PYRB (PYRIMIDINE B)
- NDPK1 (nucleoside diphosphate kinase)
- AT5G08690 (ATP synthase alpha/beta family protein)
- TK1b (Thymidine kinase)
- AO (L-aspartate oxidase)
- NADK3 (NAD(H) kinase 3)
- AT4G29480 (Mitochondrial ATP synthase subunit G protein)
- UKL2 (uridine kinase-like 2)
- AT3G60961 (P-loop containing nucleoside triphosphate hydrolases superfamily protein)
- AT1G04280 (P-loop containing nucleoside triphosphate hydrolases superfamily protein)
- AT2G37690 (phosphoribosylaminoimidazole carboxylase, putative / AIR carboxylase)
- AT3G60180 (P-loop containing nucleoside triphosphate hydrolases superfamily protein)
- AT1G17410 (Nucleoside diphosphate kinase family protein)
- PSKR1 (phytosulfokin receptor 1)
- AT4G18440 (L-Aspartase-like family protein)
- APT4 (adenine phosphoribosyl transferase 4)
- QPT (quinolinate phoshoribosyltransferase)
- atpF (ATP synthase CF0 B subunit)
- VMA10 (vacuolar membrane ATPase 10)
- VHA-A3 (vacuolar proton ATPase A3)
- PYRD (pyrimidine d)
- PYR6 (P-loop containing nucleoside triphosphate hydrolases superfamily protein)
- ATP3 (gamma subunit of Mt ATP synthase)
- ADK1
- NADK2 (NAD kinase 2)
- FAC1 (AMP deaminase, putative / myoadenylate deaminase)
- ASE1 (GLN phosphoribosyl pyrophosphate amidotransferase 1)
- GK-1 (guanylate kinase 1)
- UK/UPRT1 (uridine kinase/uracil phosphoribosyltransferase 1)
- GC1
- AT1G51650 (ATP synthase epsilon chain)
- AT4G23900 (Nucleoside diphosphate kinase family protein)
- NDPK2 (nucleoside diphosphate kinase 2)
- ATPC1 (ATPase, F1 complex, gamma subunit protein)
- AT3G54470 (uridine 5'-monophosphate synthase / UMP synthase (PYRE-F) (UMPS))
- UKL4 (uridine kinase-like 4)
- NAPRT1 (nicotinate phosphoribosyltransferase 1)
- atpE (ATP synthase CF1 epsilon subunit)
- NOGC1 (flavin containing monooxygenase FMO GS-OX-like protein)
- DUT1 (DUTP-PYROPHOSPHATASE-LIKE 1)
- AT1G29870 (tRNA synthetase class II (G, H, P and S) family protein)
- AT2G07741 (ATPase, F0 complex, subunit A protein)
- PUR5 (phosphoribosylformylglycinamidine cyclo-ligase, chloroplast / phosphoribosyl-aminoimidazole synthetase / AIR synthase (PUR5))
- AT3G18680 (Amino acid kinase family protein)
- APT1 (adenine phosphoribosyl transferase 1)
- AT2G19680 (Mitochondrial ATP synthase subunit G protein)
- AT5G08680 (ATP synthase alpha/beta family protein)
- AT1G79470 (Aldolase-type TIM barrel family protein)
- PEPR1 (PEP1 receptor 1)
- AT5G03430 (phosphoadenosine phosphosulfate (PAPS) reductase family protein)
- AT3G06200 (P-loop containing nucleoside triphosphate hydrolases superfamily protein)
- AT2G07698 (ATPase, F1 complex, alpha subunit protein)
- AT1G63660 (GMP synthase (glutamine-hydrolyzing), putative / glutamine amidotransferase)
- APT2 (adenine phosphoribosyl transferase 2)
- AT4G26210 (Mitochondrial ATP synthase subunit G protein)
- PDE334 (ATPase, F0 complex, subunit B/B', bacterial/chloroplast)
- THFS (10-formyltetrahydrofolate synthetase)
- atpH (ATP synthase CF0 C subunit)
- emb2742 (CTP synthase family protein)
- AT1G30680 (toprim domain-containing protein)
- ASE2 (GLN phosphoribosyl pyrophosphate amidotransferase 2)
- ZEU1 (P-loop containing nucleoside triphosphate hydrolases superfamily protein)
- AT1G55090 (carbon-nitrogen hydrolase family protein)
- atp1 (ATPase subunit 1)
- PUR4 (purine biosynthesis 4)
- AT4G00895 (ATPase, F1 complex, OSCP/delta subunit protein)
- ATPQ (ATP synthase D chain)
- TK1a (Thymidine kinase)
- AT1G47370 (Toll-Interleukin-Resistance (TIR) domain family protein)
- AT4G25280 (P-loop containing nucleoside triphosphate hydrolases superfamily protein)
- AT5G08670 (ATP synthase alpha/beta family protein)
- ATP6-1
- AT1G36280 (L-Aspartase-like family protein)
- AT4G17360 (Formyl transferase)
- UKL3 (uridine kinase-like 3)
- AT5G47030 (ATPase, F1 complex, delta/epsilon subunit)
- AT2G35040 (AICARFT/IMPCHase bienzyme family protein)
- atp9 (ATPase subunit 9)
- AT5G23330 (Nucleotidylyl transferase superfamily protein)
- atpA (ATP synthase CF1 alpha subunit)
- AT1G29880 (glycyl-tRNA synthetase / glycine-tRNA ligase)
- UPP (uracil phosphoribosyltransferase)
- APT5 (adenine phosphoribosyltransferase 5)
- WAKL10 (WALL ASSOCIATED KINASE (WAK)-LIKE 10)
- RNR1 (ribonucleotide reductase 1)
- ATP4
- NAPRT2 (nicotinate phosphoribosyltransferase 2)
